# tRNA (guanine(9)-N(1))-methyltransferase activity (GO:0052905)

Organism: Homo sapiens
Source: miEAA, GO Annotations indirect mature

microRNAs (1):
- hsa-miR-375-3p
